Organism: Homo sapiens
Source: ChIP-Atlas target genes
Method: ChIP-seq peaks within 1 kb of the transcription start site, averaged over public experiments; at most 1,000 genes are listed

Genes ranked by mean peak score (186):
MTRNR2L2, MTRNR2L8, TDP2, ACOT13, RGPD2, RGPD1, MTRNR2L9, USP17L5, USP17L30, USP17L29, USP17L28, USP17L27, USP17L26, USP17L25, USP17L24, ARHGAP39, GUCY2C, RANBP2, PPIP5K1, CEP20, MAN2C1, PGK1, SF3A3, MTRNR2L10, OXTR,
MAP2, NBPF1, PTPN9, UBL7, B4GALT7, PAXBP1, RPL26L1, RPL5, GNAI2, PLA2G4A, WDR74, LRRTM4, EEF1AKMT4-ECE2, EEF1AKMT4, ALG3, TBL3, SEMA7A, SATB2, PLK3, TMEM82, EFR3B, COMMD2, ATAD3B, ADGRL2, CCDC150,
ZBTB18, TRAIP, WDR54, RBBP5, HSPA6, C2orf81, GRAMD1C, CFLAR, KDM1A, THEM4, TAF13, PRSS48, NCEH1, PAFAH2, SPAG16, PHACTR4, IMP3, COMMD1, CCT4, RRP9, PARP3, IQSEC3, GTF3C3, PARL, LGR6,
IGF2BP2, TOMM40L, ACP6, TRAPPC3, TIGD1, PPT1, PACC1, EIF4E2, TBCE, RAB29, VPS72, NUF2, EPHX1, TRPC1, PGD, NUDT4B, ATRIP, UBE2Q1, EPB41, C1D, EFHD1, CSPG4, SNX33, CD200, AGL,
IPO13, SCN3A, MTERF1, TRAK1, FAAP20, ASCL5, EIF2D, MCM6, SNX17, GBA1, EIF2B4, LDAH, DIPK1A, CNIH4, ZFAND2B, MOGAT1, TSGA10, RAB13, PLEKHM2, NFU1, LRBA, INPP1, C2orf15, ZZZ3, SLC26A6,
DHDDS, ACTR3, TMCC2, NUP133, CEP63, ANAPC13, GYG1, ACVR1C, GORASP2, SIDT1, LMOD1, SSNA1, CDC73, ANAPC2, ANAPC1, GAREM1, CZIB, SH3D19, ICA1L, SH3BP4, UBE2Q2, SGO2, PRKAB2, CHD1L, ARID3B,
WDFY1, TRIM67, RPS29, GPR155, PDGFRA, MRPL53, POMZP3, SLC33A1, IL18R1, TMC7, STX12, CNOT10, SOAT1, PBXIP1, IFT56, SCNM1, PREB, PLCD4, LYSMD1, IFI6, CDK4, EIF3C, DAG1, WDSUB1, RPS8,
NR5A2, ZFP69B, XRCC2, MFN2, PPOX, CREB5, POLM, NMNAT1, LZIC, FAM3C, ZNF148

Factor: TOP2A (DNA topoisomerase II alpha)
